# ICD10:D593

Organism: Homo sapiens
Source: DISEASES (Jensen lab), knowledge channel; confidence from 1 to 5

Genes annotated directly: confidence 4, UniProtKB-KW (11):
CFHR3, THBD, CFB, DGKE, CFI, C3, CFHR5, CFH, C1GALT1C1, CD46, CFHR1
